Disease: Fanconi anemia complementation group Q
Species: Homo sapiens
Database: Alliance of Genome Resources disease annotations
Description: A Fanconi anemia that has material basis in compound heterozygous mutation in the ERCC4 gene on chromosome 16p13.
Identifier: DOID:0111093
Synonyms: FANCQ
Parent terms: is a autosomal recessive disease; is a Fanconi anemia
Evidence codes: IAGP association of genotype and phenotype

Associated genes (1):
- ERCC4 (ERCC excision repair 4, endonuclease catalytic subunit): implicated, IAGP
